GO term: membrane bending activity
Species: Homo sapiens
Database: Gene Ontology annotations
Description: The activity of bending or deforming a membrane. This activity can occur by multiple mechanisms including the insertion amphipathic domains into one or both leaflets.
Identifier: GO:0180020
Parent terms: is a molecular_function
Aspect: molecular function
Evidence codes: IDA direct assay

Genes annotated directly (3):
- CHMP2A (charged multivesicular body protein 2A): enables, IDA PMID:36604498
- CHMP3 (charged multivesicular body protein 3): enables, IDA PMID:36604498
- OPA1 (OPA1 mitochondrial dynamin like GTPase): enables, IDA PMID:32228866; IDA PMID:37612504; IDA PMID:37612506
